Organism: Homo sapiens
Source: Enrichr library Rare Diseases GeneRIF Gene Lists
Set type: genes associated with a disease
Resource: https://www.ncbi.nlm.nih.gov/gene/about-generif

Genes (58):
SOST SQSTM1 HDAC4 SNURF HIF1A IGF2 CD276 PROKR2 DIO2 CDC73 GPC1 SLC9A1 USP6 CA9 BUB1B TP53 VEGFA MYC DSP RUNX2 WWOX GNAS ABCB4 RASAL1 AREG
PDPN POSTN H19 CDKN2A IL6 HOXC13 ADAMTS2 PKP2 MDM2 DMP1 MEN1 CDK4 APC HMMR DIO1 NF1 MMP9 CALCA FGF23 CDH11 ALPL ACTA2 SUMO1 CTNNB1 PROK2
TP63 GAPDHS CFTR DNAH1 PFKFB4 GRB10 STAT3 EFEMP2

Gene set: Fibrous dysplasia
